Organism: Mus musculus
Source: miEAA, NPInter precursor

microRNAs (4):
mmu-mir-148a, mmu-mir-148b, mmu-mir-152, mmu-mir-222

microRNA set: NONMMUG019866
